Uterine Neoplasms
Homo sapiens, Comparative Toxicogenomics Database

Identifier: MESH:D014594

Marker or mechanism genes (8):
- BAP1 (BRCA1 associated deubiquitinase 1): PMID 25231345
- CDKN1B (cyclin dependent kinase inhibitor 1B): PMID 16391232
- HMGA1 (high mobility group AT-hook 1): PMID 18645019
- HOXB9 (homeobox B9): PMID 27182052
- INHBA (inhibin subunit beta A): PMID 22228119
- KRAS (KRas proto-oncogene, GTPase): PMID 17325976
- PROM1 (prominin 1): PMID 21919130
- SMAD3 (SMAD family member 3): PMID 22228119

Therapeutic target genes (1):
- CSF3 (colony stimulating factor 3): PMID 9774950
